Organism: Mus musculus
Source: Gene Ontology annotations
Aspect: biological process
Evidence codes: IMP mutant phenotype

Genes annotated directly (2):
- Gbx2 (gastrulation brain homeobox 2): acts upstream of or within, IMP (results in development of rhombomere 2) PMID:16651541
- Hoxa2 (homeobox A2): acts upstream of or within, IMP (results in development of rhombomere 2) PMID:7508007

GO term: rhombomere 2 development
The process whose specific outcome is the progression of rhombomere 2 over time, from its formation to the mature structure. Rhombomeres are transverse segments of the developing rhombencephalon. Rhombomeres are lineage restricted, express different genes from one another, and adopt different developmental fates. Rhombomeres are numbered in anterior to posterior order.
Identifier: GO:0021568
Parent terms: is a rhombomere development
